Organism: Escherichia coli K-12 MG1655
Source: iModulonDB, dataset precise1k
Method: independent component analysis of an RNA expression compendium
Expression variance explained: 0.06%

Member genes:
- cyoB (b0431): cytochrome bo3 ubiquinol oxidase subunit 1 [Energy production and conversion]
- ndh (b1109): NADH:quinone oxidoreductase II [Energy production and conversion]
- nuoB (b2287): NADH:quinone oxidoreductase subunit B [Energy production and conversion]

iModulon: cyoB/ndh/nuoB KO-1 iModulon
Function: NDH-1 (nuoB) KO and compensatory NDH-2 (ndh) up-regulation
Category: Uncharacterized
